Gene list: cardiac cell fate specification (GO:0060912)
Species: Drosophila melanogaster
Database: FlyEnrichr library GO Biological Process GeneRIF Predicted zscore
Set type: genes predicted for the term from their co-expression with genes already linked to it

Genes (65):
hbs, sdk, grn, CBP, Tollo, ed, exd, tgo, Gli, en, ogre, B-H1, robo2, emc, Dlish, Inx3, nkd, TBPH, shg, drl, N, Lac, ec, ptc, bowl,
fz2, rump, grh, ft, Psi, Src42A, Delta, pzg, S, Trl, sinu, pod1, uif, Wnt5, fz, pon, tara, noc, ds, wg, CtBP, Doc2, hh, Ino80, XNP,
Fas3, Lam, HnRNP-K, ci, 18w, ihog, gbb, tkv, trn, jing, Atac2, Inx2, fj, salm, hth
